# Nager acrofacial dysostosis

Organism: Caenorhabditis elegans
Source: Alliance of Genome Resources disease annotations
Evidence codes: IEA electronic annotation

An acrofacial dysostosis characterized by underdeveloped cheek bones, very small lower jaw, cleft palate, defects in the middle ear, absent eyelashes, and a notch in the lower eyelids called a coloboma, in children.

Associated genes (1):
- sap-49 (Splicing factor 3B subunit 4): implicated via orthology, IEA based on SF3B4 (Hsa)

Identifier: DOID:5768
Synonyms: acrofacial dysostosis 1, Nager type; Acrofacial Dysostosis, Nager Type; AFD; AFD1; AFD, Nager type; Mandibulofacial dysostosis, Treacher Collins type, with limb anomalies
Parent terms: is a acrofacial dysostosis; is a Mandibulofacial Dysostosis
